# lch5 ligament attachment cell

Organism: Drosophila melanogaster
Source: Alliance of Genome Resources curated wild-type expression

A cell that anchors all five scolopidial ligament cells of abdominal lateral pentascolopidial chordotonal organ lch5 to the cuticle (Halachmi et al., 2016). There is one of these per lch5 organ (Halachmi et al., 2016).

Genes expressed here (7):
- salm (spalt major): (embryonic stage, in situ reporter) PMID:11171397
- Ilk (Integrin linked kinase): (third instar larval stage, in situ reporter) PMID:26794680
- rho (rhomboid): (embryonic stage, in situ reporter) PMID:11171397
- sr (stripe): (embryonic stage 16, immunohistochemistry) PMID:15296720
- betaTub56D (beta-Tubulin at 56D): (embryonic stage, RNA in situ) PMID:15296720
- ato (atonal): (first instar larval stage, in situ reporter) PMID:15296720
- tx (taxi): (embryonic stage 17, in situ reporter) PMID:26794680; (second instar larval stage, in situ reporter) PMID:26794680; 1 more

Identifier: FBbt:00006021
Parent terms: is a sensory organ cell; part of abdominal lateral pentascolopidial chordotonal organ lch5
